# LYSOPHOSPHATIDYLCHOLINE

Organism: Homo sapiens
Source: DGIdb

Targets (4):
- ASIC3 (acid sensing ion channel subunit 3): activator; GuideToPharmacology
- KCNK10 (potassium two pore domain channel subfamily K member 10): activator; GuideToPharmacology
- TRPC5 (transient receptor potential cation channel subfamily C member 5): activator; GuideToPharmacology
- TRPC6 (transient receptor potential cation channel subfamily C member 6): activator; GuideToPharmacology
